# RB1 (RB transcriptional corepressor 1)

Organism: Homo sapiens
Source: RegNetwork

Targets (159):
AATF, ABL1, AHR, AR, ARID3B, ATF2, BAG1, BDP1, BIRC5, BNC2, BRCA1, BRF1, CASP10, CASP2, CASP3, CASP6, CASP7, CASP8, CASP9, CBX4, CCNA1, CCNA2, CCND1, CCND2, CCND3,
CCNE1, CCNE2, CCNT2, CDC27, CDH1, CDK1, CDK14, CDK2, CDK4, CDK6, CDK9, CDKN1A, CEBPA, CEBPB, CEBPD, CEBPE, CREG1, CTBP1, CUX1, DDIT3, DGKZ, DHFR, DNMT1, DNMT3A, E2F1,
E2F2, E2F3, E2F4, E4F1, EBNA1BP2, EID1, ELF1, ENC1, EP300, FGFR1, FOS, FRK, GTF3C2, HBP1, HDAC1, HDAC2, HDAC3, HMGB1, HSPA8, ID2, IGF1, INS, JUN, KDM5A, KDM5B,
KMT5C, L3MBTL1, LIN9, LMNA, MAP3K5, MAPK1, MAPK9, MCM7, MDM2, MDM4, MNAT1, MNDA, MORF4L1, MORF4L2, MYC, MYOD1, NCOA6, NDC80, PA2G4, PAX2, PAX5, PCNA, PELP1, PHB1, PIK3R1,
PIK3R3, PML, POLA1, PPARG, PPIA, PPP1CA, PPP1CB, PPP1CC, PRDM2, PRKCB, PRKRA, PRMT2, PSMD10, PURA, RACK1, RAF1, RB1, RBAK, RBBP4, RBBP5, RBBP7, RBBP8, RBBP9, RBL1, RING1,
RNF40, RUNX2, SERPINB2, SFTPD, SKP2, SMARCA4, SMARCB1, SNAPC1, SNAPC3, SNW1, SP1, SP3, SPI1, SPIB, SUV39H1, TAF1, TBP, TFAP2A, TFDP1, TFDP2, TGFBI, TGM2, THOC1, TMPO, TOP2A,
TP53BP2, TRAP1, TRIM27, TRIP11, UBTF, USP4, VEGFA, WRN, ZBTB16
